# GOBP_CHONDROCYTE_DIFFERENTIATION

Organism: Homo sapiens
Source: MSigDB 2026.2.Hs, GO biological process

chondrocyte differentiation

Members (82):
COL2A1, BMP6, CCN3, SULF2, AGRN, MEF2C, PTHLH, WNT9A, CHADL, BMPR1B, TGFBI, OSR1, LOXL2, BMPR1A, RARG, MUSTN1, SLC39A14, IHH, RUNX3, BMP4, RUNX2, GDF5, PRKG2, MBOAT2, FGFR3,
GREM1, SCX, ZNF219, RB1, WNT10B, COL3A1, MDK, RFLNA, ADAMTS7, PTPN11, WNT5B, HOXA11, PTH, RFLNB, GDF6, SCIN, SULF1, NR5A2, SOX9, TGFB1, OSR2, NPR2, ATF2, SIX2, ACVRL1,
ADAMTS12, SOX6, ZBTB16, SMAD7, PKDCC, SLC26A2, POR, NKX3-2, WNT7A, PTGER1, SNX19, SNAI2, TRPS1, SOX5, CTDSPL2, GPLD1, CCN4, TGFBR1, CREB3L2, NFIB, RUNX1, AMELX, DAG1, NPPC, BMP2,
WNT2B, EIF2AK3, TSKU, SMAD3, BMPR2, HMGA2, EFEMP1

Exact source: GO:0002062
